# CSRNP3 (cysteine and serine rich nuclear protein 3)

Organism: Homo sapiens
Source: ChEA3 tissue library, ovary
Content: genes co-expressed with the factor in samples of this tissue

Co-expressed genes (300):
AC016582.2, BOLL, RP11-346C16.1, OR2T11, HLFP1, UGT1A12P, TAAR3P, FGGY, SIGLEC30P, FRG2LP, RP11-571M6.15, RP11-618I10.4, RPL32P35, MAPK6P2, ARL6IP1P2, RP11-38O14.5, GRHL3, IL3, RP11-790I12.6, RP11-618N24.1, IFIT6P, AC019178.2, GPR52, CIROZ, SETP6,
SMYD1, AC013429.5, RP11-680L20.1, CFL1P5, METTL15P1, RP11-697H10.1, RPL17P17, FOXI2, RP11-545G3.2, ZNF596, RP11-476C8.2, RP11-151H2.3, RP11-35N6.6, AC009967.3, MRPL57P8, MTND5P2, RP11-472I20.6, CPHL1P, CTA-246H3.8, AC018463.4, ACOD1, ZNF583, FCN3, FAM90A11, PLD5,
ADAM3A, CECR2, FAM227B, G6PC2, CTC-359D24.3, ST13P2, RP11-1221G12.2, DNAAF4, TUBB8P6, EIF5AP4, PLA2G4B, RBM22P13, OR6J1, RP11-488C13.1, CLVS1, GJB7, RPL7P35, RP11-429A20.2, ILDR2, SLC35D4, RP11-345P4.6, RP11-10A2.1, KRT18P15, AC005477.1, LRRC63,
RP11-404G16.2, CH17-53B9.2, NEUROD6, PKD1L2, RP11-325E5.4, PRR18, FYTTD1P1, TBC1D13, PHB1P2, HMGN1P14, BIVM-ERCC5, TEX29, COX20, NHP2P1, MTND4P16, KRT18P9, APOC4, RP5-1000K24.2, ERICH5, IVL, PHB1P7, TNPO1P1, UBXN8, VSIG1, SAR1AP1,
RPSAP21, GPR37, GLT1D1, RP11-324H7.1, KLHL7, AC002069.5, CTD-2104P17.1, MAPK6P4, C3orf22, LRRFIP1P1, UBE2D3P1, RCBTB2, SKP1P1, ENOX1, GOT2P2, U47924.6, GSC, AKAP7, AC004953.1, SLCO1B7, MS4A4E, LRRC46, TMEM220, CKMT2, RPS4XP8,
MYL6BP1, CARD14, TPT1P5, DCAF8L1, FAM20A, MINAR2, ANKRD7, TRGC1, LDHAL6A, RPL5P5, SLC60A2P1, DUSP7, THEM4, RP11-114M5.1, ADAMTS7P4, NAT2, FLJ42102, DNAJC30, AC062016.3, NEK2P4, RPL7AP34, SLC41A2, FRG1JP, CAPN3, GRM8,
ZFAT, MTATP8P1, AMDHD1, STAT4, GEMIN2, MT1B, TMEM161B, TUBG2, ENOSF1, DRD1, FTOP1, DMGDH, AGGF1P1, ABCG5, HSCB, ZNF646, SLC17A2, SRARP, USP17L10, GS1-21A4.2, RP11-308D16.2, MTND4P26, CCND2P1, RP11-110J1.2, FAM174B,
HLA-DRB7, FCRL5, RPTN, NCAPGP1, AC073551.1, HAO2, NME2P1, TUBE1, RP1-164F3.8, BOLA2P2, VEZF1P1, RAB6D, C1GALT1, KRT18P36, GOT2P3, CTD-2623N2.3, PCYOX1L, PA2G4P1, CACNA2D4, RP11-381O7.3, GOLGA6L5P, DIPK2B, TXNDC15, CSPG4P12, SPINK9,
GRAMD4P8, SIRT5, GADD45G, RPL21P122, CEP19, SAXO6, RP11-10O17.1, GLULP3, EIF2S2P2, UROC1, MTCO3P13, SLC28A3, ATE1OSP, PALMD, WNT2, RP11-532F6.2, SAA4, RP5-1063M23.3, ITIH2, YWHAQP5, FETUB, RP11-58E21.1, RTKN2, NEIL1, XXBAC-BPG116M5.17,
COX6B1P3, HBD, NABP1, NFX1, CYP4F8, TSC1, CRIP3, GOLGA8S, PHACTR2P1, SETMAR, AKR1C4, PRR34, GON4L, RASA4DP, GOT2, TTBK1, FBP1, CSN3, MTFR2, CMTR1, ZNF814, OXNAD1, PSG3, SLC26A8, TBCK,
ASXL3, AGMO, DLGAP2, AL358113.1, AGXT2, RNF223, NOS1AP, DHX30, TEX101, RPL18P10, HABP2, CFL1P3, HOXB13, RP1-152L7.5, LDHAP5, NRAP, EHBP1, CCL14, RP11-318A15.7, CPB2, OPA3, PLPP6, STMND1, TRIM6, LAG3,
MIXL1, AC004386.4, ZNF324B, SCGB2B2, VPS26B, ZFAND4, SUPT7L, CTC-451P13.1, MSX1, CD48, RP3-472M2.2, GATD1, MAPKAPK5, FAM151A, ZBTB22, CNN2P1, ENO1P4, FAM184B, RP11-320L11.2, SULT1B1, AKAP1, AC002310.17, NKAP, ORC4, DLL4
